# rectifying

Organism: Homo sapiens
Source: Harmonizome dataset GeneRIF Biological Term Annotations
Set type: biological term
Association: gene-biological term associations from literature-supported statements describing functions of genes
Measurement: association by literature curation

Genes (21):
- VDR (vitamin D receptor)
- TAAR1 (trace amine associated receptor 1)
- TRPV6 (transient receptor potential cation channel subfamily V member 6)
- SLC26A4 (solute carrier family 26 member 4)
- CLCN3 (Cl-/H+ antiporter 3)
- GABBR1 (gamma-aminobutyric acid type B receptor subunit 1)
- KCNJ11 (potassium inwardly rectifying channel subfamily J member 11)
- KCNJ12 (potassium inwardly rectifying channel subfamily J member 12)
- KCNJ5 (potassium inwardly rectifying channel subfamily J member 5)
- ANO6 (anoctamin 6)
- KCNJ10 (potassium inwardly rectifying channel subfamily J member 10)
- KCNN4 (potassium calcium-activated channel subfamily N member 4)
- KCNJ18 (potassium inwardly rectifying channel subfamily J member 18)
- RELA (RELA proto-oncogene, NF-kB subunit)
- KCNJ2 (potassium inwardly rectifying channel subfamily J member 2)
- KCNK1 (potassium two pore domain channel subfamily K member 1)
- CACNA1D (calcium voltage-gated channel subunit alpha1 D)
- NOS2 (nitric oxide synthase 2)
- KCNJ4 (potassium inwardly rectifying channel subfamily J member 4)
- KCNJ6 (potassium inwardly rectifying channel subfamily J member 6)
- PRKCZ (protein kinase C zeta)
